Organism: Homo sapiens
Source: Enrichr library Rummagene transcription factors
Set type: gene sets mined from supplementary tables of open-access papers
Resource: https://rummagene.com/

Genes (24):
SAP30, KLF4, TLNRD1, PRXL2C, ETS2, STK10, PHF13, DYRK3, URB2, PTPRE, PLK2, CALCOCO2, RHOB, FOS, NFKB1, POLR2D, UTP25, TYMS, DUSP1, PRDM1, TSR1, RIOK1, KLHL20, KCNE4

Set: PMC10363146-41598 2023 38681 MOESM1 ESM.pdf-322-KLF6 KLF6
Study: PMC10363146
